vesicle cargo loading (GO:0035459)
Mus musculus, miEAA, GO Annotations indirect mature

microRNAs (5):
mmu-miR-15a-5p, mmu-miR-190a-5p, mmu-miR-301b-3p, mmu-miR-340-5p, mmu-miR-362-5p
